Organism: Homo sapiens
Source: KEA3, BioGRID 2021 library
Content: binding partners from BioGRID

Interacting proteins (49):
- APP (amyloid beta precursor protein)
- ATF6 (activating transcription factor 6)
- BAG2 (BAG cochaperone 2)
- BAG3 (BAG cochaperone 3)
- CAMSAP3 (calmodulin regulated spectrin associated protein family member 3)
- CCT5 (chaperonin containing TCP1 subunit 5)
- CNOT1 (CCR4-NOT transcription complex subunit 1)
- CNOT12 (CCR4-NOT transcription complex subunit 12)
- COP1 (COP1 E3 ubiquitin ligase)
- COPS6 (COP9 signalosome subunit 6)
- DET1 (DET1 partner of COP1 E3 ubiquitin ligase)
- DNAJA1 (DnaJ heat shock protein family (Hsp40) member A1)
- DYNC1H1 (dynein cytoplasmic 1 heavy chain 1)
- ENTR1 (endosome associated trafficking regulator 1)
- EPS15 (epidermal growth factor receptor pathway substrate 15)
- ETV1 (ETS variant transcription factor 1)
- ETV5 (ETS variant transcription factor 5)
- FKBP5 (FKBP prolyl isomerase 5)
- FOS (Fos proto-oncogene, AP-1 transcription factor subunit)
- FOSL2 (FOS like 2, AP-1 transcription factor subunit)
- HSPA4 (heat shock protein family A (Hsp70) member 4)
- HSPA4L (heat shock protein family A (Hsp70) member 4 like)
- JUNB (JunB proto-oncogene, AP-1 transcription factor subunit)
- KIAA0232 (KIAA0232)
- LRRK2 (leucine rich repeat kinase 2)
- MAP7 (microtubule associated protein 7)
- MAPK6 (mitogen-activated protein kinase 6)
- MAPKAPK5 (MAPK activated protein kinase 5)
- MTCL1 (microtubule crosslinking factor 1)
- NEDD4L (NEDD4 like E3 ubiquitin protein ligase)
- NFATC3 (nuclear factor of activated T cells 3)
- NFIL3 (nuclear factor, interleukin 3 regulated)
- OBI1 (ORC ubiquitin ligase 1)
- POLA2 (DNA polymerase alpha 2, accessory subunit)
- PPM1B (protein phosphatase, Mg2+/Mn2+ dependent 1B)
- PPP6C (protein phosphatase 6 catalytic subunit)
- PPP6R1 (protein phosphatase 6 regulatory subunit 1)
- PPP6R3 (protein phosphatase 6 regulatory subunit 3)
- RCN2 (reticulocalbin 2)
- RUVBL2 (RuvB like AAA ATPase 2)
- SLIRP (SRA stem-loop interacting RNA binding protein)
- SNX11 (sorting nexin 11)
- TAB1 (TGF-beta activated kinase 1 (MAP3K7) binding protein 1)
- TINAG (tubulointerstitial nephritis antigen)
- TRIB1 (tribbles pseudokinase 1)
- TRIB2 (tribbles pseudokinase 2)
- TRIB3 (tribbles pseudokinase 3)
- ZFP36 (ZFP36 zinc finger CCCH-type)
- ZNF397 (zinc finger protein 397)

Kinase: STK40 (serine/threonine kinase 40)
